Organism: Caenorhabditis elegans
Source: WormBase anatomy annotations

Genes expressed here (63):
- acc-1 (Acetylcholine-gated chloride channel subunit acc-1;Ligand-gated ion channel 50): WBPaper00049020 | enriched, WBPaper00061340; WBPaper00065841
- acc-2 (Acetylcholine-gated chloride channel subunit acc-2): uncertain, WBPaper00060815
- ace-3 (Carboxylic ester hydrolase): WBPaper00049020
- ace-4 (Carboxylic ester hydrolase): WBPaper00049020
- acr-15 (Acetylcholine receptor subunit alpha-type acr-15): WBPaper00028761
- acr-16 (Acetylcholine receptor subunit alpha-type acr-16): WBPaper00028761
- add-1 (Adducin-related protein 1;Class II aldolase/adducin N-terminal domain-containing protein): WBPaper00040733
- casy-1 (Calsyntenin C-terminal domain-containing protein;Secreted calsyntenin-1): WBPaper00032995 | enriched, WBPaper00061340
- ceh-24 (Homeobox protein ceh-24): WBPaper00003015; WBPaper00052967; WBPaper00060815
- ceh-30 (Homeobox protein ceh-30): WBPaper00060123 | enriched, WBPaper00061340
- ceh-44 (Homeobox protein cut-like ceh-44): WBPaper00060123 | enriched, WBPaper00061340
- cho-1 (High-affinity choline transporter 1): WBPaper00049020; WBPaper00060815 | enriched, WBPaper00061340; WBPaper00065841
- ckr-1 (G-protein coupled receptors family 1 profile domain-containing protein): WBPaper00062141; WBPaper00062494 | enriched, WBPaper00065841
- dma-1 (LRRCT domain-containing protein): uncertain, WBPaper00040470
- egl-4 (cGMP-dependent protein kinase;cGMP-dependent protein kinase egl-4): WBPaper00005621; WBPaper00005774
- exc-7 (RRM domain-containing protein): WBPaper00058767
- flp-22 (SPSAKWMRF-amide 3): WBPaper00024197 | enriched, WBPaper00061340; WBPaper00065841
- flp-7 (TPMQRSSMVRF-amide 2): WBPaper00060815 | enriched, WBPaper00065841 | uncertain, WBPaper00024197
- gab-1 (Gamma-aminobutyric acid receptor subunit beta): WBPaper00050266 | enriched, WBPaper00065841
- gbb-1 (G-protein coupled receptors family 3 profile domain-containing protein;Gamma-aminobutyric acid type B receptor subunit 1): WBPaper00049561
- glc-3 (Ig-like domain-containing protein): WBPaper00060815 | enriched, WBPaper00065841
- glr-1 (Glutamate receptor 1): WBPaper00004567; WBPaper00002308; WBPaper00002309; 2 more | enriched, WBPaper00061340; WBPaper00065841
- glr-4 (GLutamate Receptor family (AMPA)): WBPaper00004567; WBPaper00060815 | enriched, WBPaper00065841
- glr-5 (GLutamate Receptor family (AMPA)): WBPaper00004567 | enriched, WBPaper00061340; WBPaper00065841
- goa-1 (Guanine nucleotide-binding protein G(o) subunit alpha): WBPaper00002141
- grk-2 (G protein-coupled receptor kinase 2): WBPaper00053144
- hecw-1 (E3 ubiquitin-protein ligase hecw-1): partial, WBPaper00044287
- knl-1 (Outer kinetochore KNL1 complex subunit knl-1): WBPaper00066835
- lad-2 (Ig-like domain-containing protein;Neuroglian): WBPaper00031430; WBPaper00060815 | enriched, WBPaper00061340; WBPaper00065841
- lgc-37 (Ligand-Gated ion Channel): WBPaper00050266 | enriched, WBPaper00065841
- lgc-38 (Gamma-aminobutyric acid receptor subunit beta): WBPaper00050266
- lgc-51 (Ligand-Gated ion Channel): WBPaper00061787
- lgc-52 (Ligand-gated ion channel 50): WBPaper00061787 | enriched, WBPaper00061340; WBPaper00065841
- lgc-55 (Ligand-Gated ion Channel): WBPaper00033406
- lgc-57 (Glycine receptor subunit beta-type 4): WBPaper00015370; WBPaper00060815
- lgc-58 (Ligand-Gated ion Channel): WBPaper00015370 | enriched, WBPaper00065841
- lim-4 (LIM/homeobox protein lim-4): WBPaper00060123 | enriched, WBPaper00061340
- lin-41 (Protein lin-41): WBPaper00061922
- mab-3 (Protein male abnormal 3): WBPaper00055982
- magi-1 (Guanylate kinase;Membrane-associated guanylate kinase, WW and PDZ domain-containing protein 2;PDZ domain-containing protein): WBPaper00032939
- msi-1 (RNA-binding protein Musashi homolog 1): WBPaper00045009
- ndc-80 (Kinetochore protein ndc-80): WBPaper00066835
- ntr-2 (Nematocin receptor 2): WBPaper00041684 | enriched, WBPaper00065841
- odr-2 (Homolog of Odr-2 (Two);Protein quiver;Protein sleepless): WBPaper00004498 | enriched, WBPaper00061340; WBPaper00065841
- oig-1 (Immunoglobulin domain-containing protein oig-1): enriched, WBPaper00065841 | uncertain, WBPaper00060815
- pxf-1 (Rap guanine nucleotide exchange factor;Rap guanine nucleotide exchange factor 2): WBPaper00024891 | enriched, WBPaper00061340
- rig-1 (neuRonal IGCAM): WBPaper00033047
- rig-5 (Ig-like domain-containing protein): WBPaper00033047
- rig-6 (Contactin rig-6): WBPaper00033047
- sax-3 (Protein sax-3): WBPaper00002997; WBPaper00060815 | enriched, WBPaper00061340
- srx-3 (7TM GPCR serpentine receptor class x (Srx) domain-containing protein): WBPaper00053510
- trp-1 (Transient receptor ion channel domain-containing protein;Transient-receptor-potential-like protein): WBPaper00054679 | enriched, WBPaper00065841
- trp-2 (Transient receptor ion channel domain-containing protein): WBPaper00054679 | enriched, WBPaper00065841
- unc-17 (Vesicular acetylcholine transporter unc-17): WBPaper00049020 | enriched, WBPaper00061340; WBPaper00065841
- unc-29 (Acetylcholine receptor subunit beta-type unc-29): uncertain, WBPaper00042229
- unc-42 (Homeobox protein unc-42): WBPaper00049020; WBPaper00060123; WBPaper00060815; 1 more | enriched, WBPaper00061340; WBPaper00065841
- unc-47 (Vesicular GABA transporter): WBPaper00050266
- unc-7 (Innexin;Innexin unc-7): WBPaper00034741 | enriched, WBPaper00061340
- unc-9 (Innexin;Innexin unc-9): WBPaper00034741 | enriched, WBPaper00061340
- vab-8 (Kinesin-like protein vab-8): WBPaper00003058
- wrk-1 (Ig-like domain-containing protein): WBPaper00028566; WBPaper00033047 | enriched, WBPaper00061340
- zag-1 (Zinc finger E-box-binding homeobox protein zag-1): WBPaper00055360; WBPaper00060123
- zfh-2 (Zinc Finger and Homeobox;Zinc finger homeobox protein 4;Zinc finger protein): WBPaper00060123 | enriched, WBPaper00061340; WBPaper00065841

Genes expressed here: WBPaper00060123 (12):
ceh-100, ceh-21, ceh-32, ceh-38, ceh-39, ceh-41, ceh-48, ceh-58, ceh-74, ceh-82, ceh-88, ceh-89

Genes expressed here: WBPaper00060815 (12):
ocr-2, ser-2, acr-5, dop-6, srv-32, flp-12, pdf-1, unc-8, gpa-11, flp-13, C15C8.4, srab-20

Genes expressed here: enriched, WBPaper00061340; WBPaper00065841 (54):
- glb-4 (GLOBIN domain-containing protein)
- gar-2 (G-protein coupled receptors family 1 profile domain-containing protein;Muscarinic acetylcholine receptor gar-2)
- sem-4 (Spalt-like protein sem-4)
- nlp-9 (Neuropeptide-Like Protein)
- F57B1.5 (MARVEL domain-containing protein)
- twk-37 (Potassium channel domain-containing protein)
- F46C5.4 (uncharacterized protein)
- sol-1 (Suppressor of lurcher protein 1)
- flp-9 (KPSFVRF-amide 2)
- C31H5.5 (uncharacterized protein)
- nssp-40 (Protein quiver)
- cdh-1 (Cadherin domain-containing protein)
- C50E3.6 (Ig-like domain-containing protein)
- hot-9 (Homolog of Odr-2 (Two))
- tsp-7 (Tetraspanin)
- C15C8.5 (DUF7622 domain-containing protein)
- W05E10.5 (GATA zinc finger domain-containing protein 14-like)
- gln-2 (putative glutamine synthetase)
- nssp-33 (DUF19 domain-containing protein)
- lgc-47 (Ligand-gated ion channel 50)
- twk-35 (Potassium channel domain-containing protein)
- acr-2 (Acetylcholine receptor subunit beta-type acr-2)
- cwn-2 (Protein Wnt-2)
- lron-13 (eLRR (extracellular Leucine-Rich Repeat) ONly)
- K01F9.2 (uncharacterized protein)
- F47B10.8 (MARVEL domain-containing protein)
- pkc-2 (Protein kinase C;Protein kinase C-like 2)
- F09B9.5 (SCP domain-containing protein)
- D1005.6 (Late embryogenesis abundant protein, LEA-14)
- fkh-10 (Fork-head domain-containing protein)
- F40A3.4 (Envelope glycoprotein N)
- B0198.2 (Transmembrane protein 196)
- R12G8.1 (Phorbol-ester/DAG-type domain-containing protein)
- nanp-1 (Phosphoglycolate phosphatase)
- ast-1 (Transcription factor ast-1)
- nlp-1 (Neuropeptide-like protein 1)
- F22B5.4 (Mitochondrial cytochrome c oxidase subunit VIa)
- stg-1 (STarGazin (mammalian calcium channel) homolog)
- agr-1 (Agrin)
- cutl-26 (ZP domain-containing protein)
- gopc-1 (Golgi-associated PDZ and coiled-coil motif-containing protein)
- Y73B6BL.270 (uncharacterized protein)
- twk-48 (Potassium channel domain-containing protein)
- C56G2.4 (uncharacterized protein)
- lron-5 (LRRCT domain-containing protein)
- exp-1 (Gamma-aminobutyric acid receptor exp-1)
- sng-1 (Synaptogyrin homolog 1)
- nlp-64 (Neuropeptide-Like Protein)
- Y41D4B.24 (G-protein coupled receptors family 1 profile domain-containing protein)
- ptrg-1 (Tyrosine-protein phosphatase 4)
- twk-43 (Potassium channel domain-containing protein)
- W05E10.2 (uncharacterized protein)
- nssp-84 (neuronal small secreted protein)
- C23H3.9 (Lactamase_B domain-containing protein;MBL fold metallo-hydrolase;Metallo-beta-lactamase domain-containing protein)

Genes expressed here: enriched, WBPaper00061340 (224):
nca-2, paxt-1, F39B2.3, gnrr-6, cla-1, unc-14, Y38H6A.5, ubql-1, C33B4.2, T10B5.4, ZK131.11, K07D4.5, K10C9.1, nrx-1, glb-2, C01H6.3, rab-19, C03A3.1, twk-2, Y73F8A.5, flp-5, dhrr-1, cdh-9, ben-1, Y5H2B.3,
msp-76, ssq-1, lron-3, neto-1, Y17G7B.22, sol-2, F10E7.9, efn-2, mod-1, C14A11.5, stg-2, crml-1, mab-20, F52B10.3, mpz-1, frm-8, Y106G6G.2, unc-38, kcnl-1, twk-26, pfn-1, acr-12, jkk-1, cysl-1, unc-53,
calf-1, ZK742.6, dhs-17, snpn-1, rab-3, lelo-3, Y32H12A.7, nlp-21, F16B3.3, ceh-10, B0228.1, Y54E10BL.3, ZK265.7, iglr-1, lge-1, gcy-28, C17H12.10, cest-26, nrsn-1, F07H5.7, dpsm-1, ccdc-149, his-41, Y97E10C.1, Y32H12A.6,
fox-1, ZC487.1, prmn-1, atln-2, Y43B11AL.1, eat-16, ric-19, pod-1, unc-1, glb-6, lst-4, Y57G11C.22, glb-27, ape-1, ZK849.1, unc-18, rgs-6, tpan-1, R05C11.4, ZK673.5, glb-18, unc-69, snn-1, W05H12.1, sto-4,
cfz-2, slo-2, ins-6, Y64G10A.7, ida-1, sad-1, Y34D9A.8, madd-4, C35C5.10, gpc-2, ZK1320.5, F29A7.4, F15G9.1, unc-13, F36H1.11, ZK287.1, nlg-1, F36H9.7, pbo-4, ZK863.8, ctbp-1, F59F5.5, W10C4.1, sbt-1, far-1,
nssp-1, C29H12.6, F55D10.4, acl-11, parg-2, shn-1, his-37, ncs-2, F28E10.1, avr-14, H01G02.3, unc-24, C04B4.4, ercc-1, lgc-46, unc-115, tmem-132, dgs-1, W02C12.2, ccb-2, spig-12, apa-2, mxl-3, apt-9, Y71G12B.18,
W08F4.12, ZK673.11, dlc-2, unc-80, ins-17, ric-4, snt-1, slc-17.1, rabi-1, gpr-158, madf-5, saeg-1, cal-4, che-12, Y54G2A.26, bug-1, syg-1, F56F10.2, C39F7.1, lys-4, nmtn-1, pghm-1, rpy-1, unc-10, his-35,
tag-180, syg-2, nssp-60, F54E4.3, cmd-1, C16E9.2, C16D9.6, cah-4, F32B4.5, sup-46, cmk-1, tbc-18, unc-41, cest-19, ZK973.9, tbc-7, F46B6.2, igcm-4, hmg-11, syd-1, frm-3, jnk-1, vhp-1, cnnm-3, egl-21,
C10A4.3, ule-2, ugt-50, acc-4, B0273.115, F58H1.5, T14B4.8, lin-2, hil-7, nssp-24, Y106G6G.4, cank-26, mfsd-6, max-1, pct-1, F32D8.15, T02E9.5, magu-3, idpp-6, marc-4, ZK721.3, ceh-31, nlf-1, R04E5.7

Genes expressed here: enriched, WBPaper00065841 (124):
- sup-9 (Two pore potassium channel protein sup-9)
- C02D5.2 (GILT-like protein C02D5.2)
- nssp-19 (Neuropeptide-Like Protein)
- upp-1 (Uridine and thymidine phosphorylase)
- nssp-11 (UPAR/Ly6 domain-containing protein)
- tbc-8 (Rab GTPase-activating protein tbc-8)
- Y53F4B.12 (Amino acid permease/ SLC12A domain-containing protein)
- acr-18 (AcetylCholine Receptor)
- cblc-1 (MMACHC-like protein)
- ilys-4 (lysozyme)
- F48G7.12 (CHK domain-containing protein;CHK kinase-like domain-containing protein)
- zig-8 (Zwei Ig domain protein zig-8)
- nlp-99 (Neuropeptide-Like Protein)
- hum-8 (Myosin motor domain-containing protein)
- C38C3.6 (Transmembrane gamma-carboxyglutamic acid protein 1;uncharacterized protein)
- ttbk-7 (Protein kinase domain-containing protein)
- K09E9.4 (NET domain-containing protein)
- tsp-20 (Tetraspanin)
- Y38A10A.2 (uncharacterized protein)
- npr-32 (G-protein coupled receptors family 1 profile domain-containing protein)
- Y38H8A.1 (Glycoprotein)
- ZK792.4 (ANK_REP_REGION domain-containing protein)
- frpr-14 (G-protein coupled receptors family 1 profile domain-containing protein)
- tni-1 (Troponin I 1)
- csp-2 (Putative inactive caspase subunit p14)
- ser-4 (G-protein coupled receptors family 1 profile domain-containing protein)
- acs-20 (long-chain-fatty-acid--CoA ligase)
- Y73B6BL.14 (DNA ligase ATP-dependent N-terminal domain-containing protein)
- Y73B3A.17 (pseudo)
- F19C6.3 (VWFC domain-containing protein)
- C50C3.5 (putative calcium-binding protein C50C3.5)
- kvs-2 (BTB domain-containing protein)
- Y41C4A.17 (ncRNA)
- npr-21 (G-protein coupled receptors family 1 profile domain-containing protein)
- npr-16 (G-protein coupled receptors family 1 profile domain-containing protein)
- ZK622.5 (Cadherin domain-containing protein)
- kcnl-2 (Calmodulin-binding domain-containing protein)
- qui-1 (Protein qui-1)
- zmp-6 (Peptidase metallopeptidase domain-containing protein)
- K06A4.2 (uncharacterized protein)
- H35B03.1 (START domain-containing protein)
- Y47D3A.34 (AcidPPc domain-containing protein)
- C34F6.5 (NR LBD domain-containing protein)
- nssp-15 (uncharacterized protein)
- elo-8 (Elongation of very long chain fatty acids protein;Very-long-chain 3-oxoacyl-CoA synthase)
- Y76B12C.9 (NUP50 domain-containing protein)
- F36G3.3 (LITAF domain-containing protein)
- nssp-64 (neuronal small secreted protein)
- kvs-3 (BTB domain-containing protein)
- H10D18.6 (pseudo)
- npr-25 (G-protein coupled receptors family 1 profile domain-containing protein)
- dmsr-2 (G-protein coupled receptors family 1 profile domain-containing protein)
- F08G5.3 (BMERB domain-containing protein;Mnd1 domain-containing protein)
- F42G4.5 (NR LBD domain-containing protein)
- cpna-5 (Copine family protein 5)
- F46C5.7 (uncharacterized protein)
- lgc-40 (Ligand-Gated ion Channel)
- glb-29 (Globin domain-containing protein)
- lin-18 (Inactive tyrosine-protein kinase RYK)
- him-6 (RecQ-like DNA helicase blm-1)
- frpr-9 (G-protein coupled receptors family 1 profile domain-containing protein)
- fbxa-125 (DUF38 domain-containing protein)
- T19C4.10 (pseudo)
- sul-3 (Sulfatase N-terminal domain-containing protein)
- Y73B6BL.288 (RRM domain-containing protein)
- nlr-1 (Neurexin like receptor 1)
- mgl-2 (G-protein coupled receptors family 3 profile domain-containing protein)
- nep-2 (Neprilysin-2)
- sru-26 (Serpentine Receptor, class U;Serpentine receptor class U-26)
- lron-11 (eLRR (extracellular Leucine-Rich Repeat) ONly)
- Y37H9A.2 (pseudo)
- pde-1 (Phosphodiesterase;putative 3',5'-cyclic phosphodiesterase pde-1)
- npr-40 (G-protein coupled receptors family 1 profile domain-containing protein)
- C17G10.7 (uncharacterized protein)
- Y50D4B.2 (Saccharopine dehydrogenase-like C-terminal domain-containing protein;Sacchrp_dh_NADP domain-containing protein)
- inx-21 (Innexin)
- cha-1 (Choline O-acetyltransferase)
- T21C9.11 (DUF4149 domain-containing protein)
- ZK813.4 (PARP catalytic domain-containing protein)
- Y73B3A.2 (pseudo)
- C54E4.1 (uncharacterized protein)
- sto-5 (Band 7 domain-containing protein)
- inx-22 (Innexin)
- Y102E9.6 (SEA domain-containing protein)
- dmsr-8 (G-protein coupled receptors family 1 profile domain-containing protein)
- T19D7.7 (Lipase_GDSL domain-containing protein)
- cah-5 (Putative carbonic anhydrase 5)
- mgl-1 (G-protein coupled receptors family 3 profile domain-containing protein;putative metabotropic glutamate receptor mgl-1)
- oig-4 (Immunoglobulin domain-containing protein oig-4)
- Y47G6A.25 (uncharacterized protein)
- prx-1 (Peroxisomal ATPase PEX1)
- C15C8.7 (uncharacterized protein)
- maf-1 (Neural retina-specific leucine zipper protein)
- sto-6 (Band 7 domain-containing protein)
- nssp-82 (Neuropeptide-Like Protein)
- cpna-1 (Copine family protein 1)
- nmur-1 (G-protein coupled receptors family 1 profile domain-containing protein)
- dop-1 (Dopamine receptor 1)
- T25B6.4 (NR LBD domain-containing protein)
- ZK1307.7 (G-protein coupled receptors family 1 profile domain-containing protein)
- Y18H1A.18 (Ovule protein)
- zyx-1 (Zyxin)
- ZK816.1 (DUF3301 domain-containing protein)
- ser-6 (G-protein coupled receptors family 1 profile domain-containing protein)
- hot-7 (Homolog of Odr-2 (Two))
- nlp-41 (Neuropeptide-Like Protein)
- gbb-2 (Gamma-aminobutyric acid type B receptor subunit 2)
- ncs-5 (EF-hand domain-containing protein)
- F36D4.4 (G-protein coupled receptors family 1 profile domain-containing protein)
- shl-1 (BTB domain-containing protein)
- unc-75 (RRM domain-containing protein)
- Y9C12A.1 (Tumor protein p53-inducible protein 11)
- pyk-2 (Pyruvate kinase)
- Y52B11A.4 (GTP-binding protein GEM)
- T19C4.5 (GLOBIN domain-containing protein)
- M02E1.4 (uncharacterized protein)
- nlp-11 (Neuropeptide-like peptide 11)
- B0361.4 (globin)
- nhr-11 (NR LBD domain-containing protein;Nuclear hormone receptor family member nhr-11)
- dmsr-7 (G-protein coupled receptors family 1 profile domain-containing protein)
- Y70D2A.5 (ncRNA)
- T12D8.9 (Protein PFC0760c-like)
- ckr-2 (G-protein coupled receptors family 1 profile domain-containing protein)
- try-4 (Peptidase S1 domain-containing protein)

Structure: SMDVR
Ring motor neuron/interneuron, has a posteriorly direct ed process that runs sublaterally
Identifier: WBbt:0004969
Parent terms: is a lateral ganglion right neuron; is a SMD; is a head neuron
